Set: neural precursor cell proliferation
Species: Danio rerio
Database: FishEnrichr library Phenotype GeneRIF Predicted zscore
Set type: genes predicted for the term from their co-expression with genes already linked to it

Genes (71):
hes1, agr2, srgap2, spry4, col10a1a, klf6a, ihhb, notch3, tbx2a, her12, ccn2a, sparc, fgfr3, scube1, shhb, rasl11b, myod1, col9a1b, musk, smad9, loxl3b, ascl1a, sfrp5, her2, lfng,
mdka, cav3, rpl36, ltbp3, spns2, edn1, shha, sema3d, tgfb1a, mespbb, ccdc80, mgp, atoh8, cldn5a, plod1a, dusp6, neurog1, dld, col11a2, jam3b, ascl1b, slit3, cav1, wnt16, fzd8a,
nog2, ntn1b, nes, nrarpa, smad1, abcc6a, mafba, egf, cyp26b1, nr2e1, serpine1, enpp1, entpd5a, sulf1, net1, yap1, ccndx, id3, mkxa, six1b, crb3a
